# regulation of retrograde vesicle-mediated transport, Golgi to ER

Organism: Gallus gallus
Source: Gene Ontology annotations
Aspect: biological process
Evidence codes: IEA electronic annotation; ISS sequence or structural similarity

Any process that modulates the frequency, rate or extent of retrograde vesicle-mediated transport, Golgi to ER.

Genes annotated directly (1):
- RAB33B (RAB33B, member RAS oncogene family): involved in, ISS; IEA

Identifier: GO:2000156
Synonyms: regulation of cis-Golgi to rough endoplasmic reticulum transport; regulation of cis-Golgi to rough endoplasmic reticulum vesicle-mediated transport; regulation of cis-Golgi to rough ER transport; regulation of cis-Golgi to rough ER vesicle-mediated transport; regulation of retrograde (Golgi to ER) transport; regulation of retrograde transport, Golgi to endoplasmic reticulum
Parent terms: is a regulation of vesicle-mediated transport
Regulates: regulates retrograde vesicle-mediated transport, Golgi to endoplasmic reticulum
